Organism: Homo sapiens
Source: Gene Ontology annotations
Aspect: cellular component
Evidence codes: IDA direct assay; IEA electronic annotation

Genes annotated directly (2):
- DST (dystonin): located in, IEA
- ATP2A1 (ATPase sarcoplasmic/endoplasmic reticulum Ca2+ transporting 1): located in, IDA PMID:1329967

GO term: H zone
A relatively pale zone traversing the center of the A band of a sarcomere, visible in relaxed muscle fibers; consists of the central portion of thick (myosin) filaments that are not overlapped by thin (actin) filaments.
Identifier: GO:0031673
Synonyms: H band; H disc
Parent terms: is a cellular anatomical structure; part of A band
